microRNA set: Highly expressed in iPSC bone marrow
Species: Rattus norvegicus
Database: miEAA, Cellular miRNAome Highly expressed mature

microRNAs (8):
- rno-miR-10a-5p
- rno-miR-148a-3p
- rno-miR-191a-5p
- rno-miR-21-5p
- rno-miR-22-3p
- rno-miR-92a-3p
- rno-miR-92b-3p
- rno-miR-99b-5p
